Organism: Homo sapiens
Source: Rat Genome Database disease ontology annotations
Evidence codes: IAGP association of genotype and phenotype

Genes annotated directly (4):
- LAMB1 (laminin subunit beta 1): IAGP from ClinVar; IAGP from ClinVar PMID:16199547
- DCX (doublecortin): IAGP from ClinVar PMID:10915612; IAGP from ClinVar PMID:11071144; IAGP from ClinVar PMID:11175293
- PAFAH1B1 (platelet activating factor acetylhydrolase 1b regulatory subunit 1): IAGP from ClinVar; IAGP from OMIM; IAGP from ClinVar PMID:11115846; 9 more
- TUBA1A (tubulin alpha 1a): IAGP from ClinVar PMID:25741868

Disease: lissencephaly 1
A lissencephaly characterized by an abnormally thick cortex, reduced or abnormal lamination, and diffuse neuronal heterotopia that has material basis in heterozygous mutation in the PAFAH1B1 gene on chromosome 17p13.3.
Identifier: DOID:0112237
Synonyms: ILS; LIS1; LISSENCEPHALY, CLASSIC; LISSENCEPHALY DUE TO LIS1 MUTATION; LISSENCEPHALY SEQUENCE, ISOLATED; PAFAH1B1-related lissencephaly
Parent terms: is a lissencephaly; is a autosomal dominant disease
